Organism: Bos taurus
Source: Gene Ontology annotations
Aspect: biological process
Evidence codes: IEA electronic annotation

Genes annotated directly (3):
- COL2A1 (collagen type II alpha 1 chain): involved in, IEA
- PLXNA2 (plexin A2): involved in, IEA
- SEMA3C (semaphorin 3C): involved in, IEA

GO term: limb bud formation
The process pertaining to the initial formation of a limb bud from unspecified parts. This process begins with the formation of a local condensation of mesenchyme cells within the prospective limb field, and ends when a limb bud is recognizable.
Identifier: GO:0060174
Synonyms: limb formation; limbbud formation
Parent terms: is a anatomical structure formation involved in morphogenesis; part of limb morphogenesis
